Organism: Homo sapiens
Source: miEAA, NPInter mature

microRNAs (62):
hsa-miR-561-3p, hsa-miR-4267, hsa-miR-3148, hsa-miR-186-3p, hsa-miR-654-3p, hsa-miR-3121-3p, hsa-miR-548h-5p, hsa-miR-4273, hsa-miR-1236-3p, hsa-miR-539-5p, hsa-miR-545-3p, hsa-miR-559, hsa-miR-3163, hsa-miR-34a-3p, hsa-miR-607, hsa-miR-625-3p, hsa-miR-26b-3p, hsa-miR-375-3p, hsa-miR-374a-3p, hsa-miR-30c-1-3p, hsa-miR-548n, hsa-miR-548c-3p, hsa-miR-338-3p, hsa-miR-544a, hsa-miR-30d-3p,
hsa-miR-411-3p, hsa-miR-485-3p, hsa-miR-548x-3p, hsa-miR-30e-3p, hsa-miR-1303, hsa-miR-548d-3p, hsa-miR-2115-3p, hsa-miR-203a-3p, hsa-miR-4277, hsa-miR-148b-3p, hsa-miR-3182, hsa-miR-1305, hsa-miR-577, hsa-miR-548i, hsa-miR-548a-5p, hsa-miR-374b-3p, hsa-miR-30b-3p, hsa-miR-548b-3p, hsa-miR-2116-3p, hsa-miR-382-3p, hsa-miR-603, hsa-miR-141-3p, hsa-miR-200c-3p, hsa-miR-548w, hsa-miR-299-3p,
hsa-miR-30a-3p, hsa-miR-105-3p, hsa-miR-142-3p, hsa-miR-548j-5p, hsa-miR-551b-3p, hsa-miR-936, hsa-miR-302a-3p, hsa-miR-511-5p, hsa-miR-877-3p, hsa-miR-587, hsa-miR-325, hsa-miR-550a-3p

microRNA set: COG2
